Organism: Candida albicans SC5314
Source: Gene Ontology annotations
Aspect: cellular component
Evidence codes: IBA biological aspect of ancestor; IEA electronic annotation

Genes annotated directly (4):
- VTI1 (v-SNARE protein): is active in, IBA
- CAALFM_C200870WA (uncharacterized protein): located in, IEA
- VPS36 (ESCRT-II subunit protein): is active in, IBA
- CAALFM_C102510WA (uncharacterized protein): is active in, IBA

GO term: late endosome membrane
The lipid bilayer surrounding a late endosome.
Identifier: GO:0031902
Parent terms: is a endosome membrane; part of late endosome
